# paracellular transport

Organism: Mus musculus
Source: Gene Ontology annotations
Aspect: biological process
Evidence codes: IBA biological aspect of ancestor; IDA direct assay; IEA electronic annotation; IMP mutant phenotype; ISO sequence orthology; ISS sequence or structural similarity

The directed movement of substance through the space in between adjacent cells, rather than through the cells themselves.

Genes annotated directly (9):
- Cldn10 (claudin 10): involved in, IDA PMID:19383724; IDA PMID:20460438; IBA; ISO
- Cldn13 (claudin 13): involved in, IBA
- Cldn15 (claudin 15): involved in, IMP PMID:20727355; IMP PMID:23089202; IBA; IEA; 1 more
- Cldn16 (claudin 16): involved in, IMP PMID:17442678; ISS; IBA; ISO; 1 more
- Cldn17 (claudin 17): involved in, ISS; IBA; IEA; ISO
- Cldn19 (claudin 19): involved in, ISS; IBA; IEA; ISO
- Cldn2 (claudin 2): involved in, IDA PMID:12432083; IDA PMID:19114638; IMP PMID:20727355; IMP PMID:23089202; 4 more
- Cldn4 (claudin 4): involved in, IMP PMID:20921420; IBA
- Cldn8 (claudin 8): involved in, IBA

Identifier: GO:0160184
Parent terms: is a transport
